# RAJI HAEMATOPOIETIC AND LYMPHOID TISSUE

Organism: Homo sapiens
Source: Enrichr library Cancer Cell Line Encyclopedia
Set type: genes highly expressed in a cancer cell line relative to other lines
Resource: https://portals.broadinstitute.org/ccle/home

Genes (207):
P2RX5, MAMDC4, KCNN3, CD19, PKDREJ, FCRLA, IZUMO4, LY86, MGC27382, SLC2A5, CD80, LOC283738, SNORA64, DEFB129, UMOD, MZB1, SPATA31E1, TSSK1B, LOC100652861, LOC100506049, RITA1, ZNF843, TSSK6, SPPL2C, SLAMF1,
DYNLT2, LOC100507513, RSPO1, PKHD1L1, IGKV1D-8, LOC100506521, CHRNA6, ADAD2, LOC100505657, LOC100506629, RUBCNL, FAM30A, TCL1A, CD84, GNGT2, IGHM, VNN2, TTLL11, PUS10, TMED8, IQCF5, KCND3, RASGRP3, CHI3L2, ZC3H12D,
SPINK2, AQP2, LOC100507653, CPO, TNFRSF13B, FCRL2, MCOLN2, TLR10, RLN3, CD79B, SPMIP10, CCDC54, HLA-DQA1, VPREB3, CEMP1, LOC339166, PEX5, CTRL, SEMG2, LOC100131354, HLA-DPB1, RGS13, FCRL3, LSP1, ZPBP2,
OR7A17, PRDM2, KCNIP2, IGLV6-57, SH2B2, CYBB, DTX1, STKLD1, LOC100507006, OGG1, LOC100506577, IL25, LOC100505947, WDR4, SLC25A27, HLA-DOB, DNAJB8, CYP39A1, DNAJC11, C3orf49, LOC100506258, ESRRA, NAPSB, C10orf62, HLA-DOA,
LOC100505540, LOC100506016, CYP2E1, LRRC71, SUGT1P3, IKZF3, CLEC2D, EYA3, LOC729121, FGR, ELL3, BFSP2, PLA2G2E, CDR1, BLK, CYP11B1, GARIN5B, FLJ31356, CD180, SELL, LOC100131733, POU2AF1, LOC100505622, ICOSLG, OR8D1,
NEURL4, JCHAIN, LOC503519, LINC00158, METTL21C, TMEM174, ZBTB32, WDFY4, SUSD3, ZNF37BP, CXCL10, PLEK, NLRP11, C9ORF38, ADGRF3, GUCY2D, CR2, STAP1, TLR9, KCNK12, SNX22, PRPS1L1, GHRHR, TDRD6, SIT1,
ANKRD36BP2, ATAD3B, LOC100128977, SLC35G3, VAMP1, NLRP4, THAP3, PCBP1-AS1, EBI3, ABI3, LOC285692, FOLR2, TBC1D21, S1PR2, CD27, IGKC, DDI1, CXCR5, PVRIG, CST9L, MTO1, UBE2J1, LIPE, IDI2-AS1, ASIC5,
TUFM, MS4A1, FCGR2B, SPIB, SERPINA9, IGHV1-69, MRPL4, ZNF831, FGD2, C6orf147, CYLC2, BCL2L11, LOC100505870, FBXO10, CPNE5, XK, SLAMF6, SH3TC1, LOC100506838, CD22, OTUD4, CCL22, SNHG4, PNOC, FCRL4,
LOC100506758, AICDA, POLR1A, PRSS55, GRAP, CD79A, GCSAM
